# Tstd2

Organism: Mus musculus
Source: miEAA, miRTarBase mature

microRNAs (10):
mmu-miR-705 mmu-miR-706 mmu-miR-339-5p mmu-miR-1199-5p mmu-miR-665-3p mmu-miR-10a-5p mmu-miR-3082-5p mmu-miR-697 mmu-miR-3100-5p mmu-miR-10b-5p
